Organism: Homo sapiens
Source: Harmonizome dataset COMPARTMENTS Curated Protein Localization Evidence Scores
Set type: cellular component
Association: protein-cellular component associations by integrating evidence from manual literature curation
Measurement: association by literature curation

Genes (14):
SNRPD3, SNRPG, SNRPF, SNRPA, SNRPC, SNRPB, SNRPN, SNRNP70, SNRPD1, SNRPD2, SNRPE, LUC7L2, LUC7L3, LUC7L

Gene list: u1 snrnp
A ribonucleoprotein complex that contains small nuclear RNA U1. (Gene Ontology, GO_0005685)
